# 4-alpha-glucanotransferase activity

Organism: Danio rerio
Source: Gene Ontology annotations
Aspect: molecular function
Evidence codes: IBA biological aspect of ancestor; IEA electronic annotation

Catalysis of the transfer of a segment of a (1->4)-alpha-D-glucan to a new 4-position in an acceptor, which may be glucose or (1->4)-alpha-D-glucan.

Genes annotated directly (2):
- aglb (amylo-alpha-1,6-glucosidase and 4-alpha-glucanotransferase b): enables, IEA
- agla (amylo-alpha-1,6-glucosidase and 4-alpha-glucanotransferase a): enables, IEA; IBA

Identifier: GO:0004134
Parent terms: is a hexosyltransferase activity
